Organism: Candida albicans SC5314
Source: Gene Ontology annotations
Aspect: biological process
Evidence codes: IBA biological aspect of ancestor; IEA electronic annotation

Genes annotated directly (5):
- GCD1 (translation initiation factor eIF2B subunit gamma): acts upstream of or within, IEA | involved in, IBA
- GCD2 (translation initiation factor eIF2B subunit delta): acts upstream of or within, IEA | involved in, IBA
- TIF (translation initiation factor eIF4A): acts upstream of or within, IEA | involved in, IBA
- TIF33: involved in, IBA
- TIF34 (translation initiation factor eIF3 subunit i): involved in, IBA

Genes annotated directly: acts upstream of or within, IEA (5):
GCD6, GCN3, DED1, CAALFM_C502660CA, GCD7

Further genes annotated to more specific terms (9):
- ARC1 (Arc1p)
- CAALFM_C101900CA (uncharacterized protein)
- CAALFM_C400770CA (uncharacterized protein)
- CAALFM_C406170CA (translation machinery-associated protein 20)
- GCD11 (translation initiation factor eIF2 subunit gamma)
- RPG1A (translation initiation factor eIF3 subunit a)
- SUI3 (translation initiation factor eIF2 subunit beta)
- TIF3 (Tif3p)
- TIF5 (translation initiation factor eIF5)

GO term: cytoplasmic translational initiation
The process preceding formation of the peptide bond between the first two amino acids of a protein in the cytoplasm. This includes the formation of a complex of the ribosome, mRNA or circRNA, and an initiation complex that contains the first aminoacyl-tRNA.
Identifier: GO:0002183
Parent terms: is a translational initiation; part of cytoplasmic translation
Child terms with annotated genes: formation of translation preinitiation complex (7); formation of cytoplasmic translation initiation complex (2); translation reinitiation (2)
